Organism: Homo sapiens
Source: miEAA, NPInter mature

microRNAs (46):
- hsa-miR-532-3p
- hsa-miR-30a-3p
- hsa-miR-1270
- hsa-miR-130a-3p
- hsa-miR-30c-1-3p
- hsa-miR-92b-3p
- hsa-miR-4284
- hsa-miR-23b-3p
- hsa-miR-494-3p
- hsa-miR-570-3p
- hsa-miR-16-1-3p
- hsa-miR-200b-3p
- hsa-miR-326
- hsa-miR-542-3p
- hsa-miR-195-3p
- hsa-miR-543
- hsa-miR-206
- hsa-miR-4310
- hsa-miR-92a-1-5p
- hsa-miR-30b-3p
- hsa-miR-16-2-3p
- hsa-miR-23c
- hsa-miR-620
- hsa-miR-5195-3p
- hsa-miR-922
- hsa-miR-217-5p
- hsa-miR-548o-3p
- hsa-miR-145-3p
- hsa-miR-335-3p
- hsa-miR-382-3p
- hsa-miR-30e-3p
- hsa-miR-624-3p
- hsa-miR-421
- hsa-miR-1-3p
- hsa-miR-25-3p
- hsa-miR-1305
- hsa-miR-367-3p
- hsa-miR-330-3p
- hsa-miR-1323
- hsa-miR-505-3p
- hsa-miR-130b-3p
- hsa-miR-29b-2-5p
- hsa-miR-30d-3p
- hsa-miR-652-3p
- hsa-miR-155-3p
- hsa-miR-23a-3p

microRNA set: FAM126B
